Phenotype: muscle cell of abdominal 6 dorsal oblique muscle 5
Species: Drosophila melanogaster
Database: FlyBase phenotype annotations (phenotypic class, or the anatomical structure affected)
Description: Any muscle cell (FBbt:00005074) that is part of some abdominal 6 dorsal oblique muscle 5 (FBbt:00058685).
Identifier: FBbt:00000878
Synonyms: A6 DO5 cell
Parent terms: is a muscle cell of dorsal oblique muscle 5; is a abdominal 6 dorsal oblique muscle cell; part of abdominal 6 dorsal oblique muscle 5

Genes whose perturbation gives this phenotype (5):
- spdo (sanpodo): spdo<K433> PMID:10068642
- numb (numb): numb<1> PMID:10068642; numb<1> PMID:9428422
- insc (inscuteable): insc<P49> PMID:10068642
- kn (knot): kn<hs.PS> PMID:10068642
- ab (abrupt): ab<1D> PMID:7498790; ab<clu2> PMID:7498790; ab<clu-1> PMID:7498790; 2 more
